GO term: 1,6-anhydro-N-acetyl-beta-muramic acid catabolic process
Species: Pseudomonas aeruginosa PAO1
Database: Gene Ontology annotations
Description: The chemical reactions and pathways resulting in the breakdown of 1,6-anhydro-N-acetylmuramic acid, the 1,6-anhydro-derivative of N-acetyl-beta-muramic acid.
Identifier: GO:0097175
Synonyms: 1,6-anhydro-N-acetyl-beta-muramate breakdown; 1,6-anhydro-N-acetyl-beta-muramate catabolic process; 1,6-anhydro-N-acetyl-beta-muramate catabolism; 1,6-anhydro-N-acetyl-beta-muramate degradation; 1,6-anhydro-N-acetyl-beta-muramic acid breakdown; 1,6-anhydro-N-acetyl-beta-muramic acid catabolism
Parent terms: is a monocarboxylic acid catabolic process
Aspect: biological process
Evidence codes: IEA electronic annotation

Genes annotated directly (1):
- PA0666 (anhydro-N-acetylmuramic acid kinase): involved in, IEA
